# Charcot-Marie-Tooth disease type 2A2B

Organism: Homo sapiens
Source: Alliance of Genome Resources disease annotations
Evidence codes: IAGP association of genotype and phenotype; IEA electronic annotation

A Charcot-Marie-Tooth disease type 2 characterized by onset of peripheral neuropathy in the first years of life that has material basis in homozygous or compound heterozygous mutation in the MFN2 gene on chromosome 1p36.22.

Associated genes (1):
- MFN2 (mitofusin 2): implicated, IAGP | implicated via orthology, IEA based on FZO1 (Sce)

Identifier: DOID:0111557
Synonyms: AR-CMT2, Ouvrier type; autosomal recessive Charcot-Marie-Tooth disease, Ouvrier type; axonal Charcot-Marie-Tooth disease, autosomal recessive, type 2A2B; axonal Charcot-Marie-Tooth disease, type 2A2B; CHARCOT-MARIE-TOOTH DISEASE, AXONAL, AUTOSOMAL RECESSIVE, TYPE 2A2B; CMT2A2B
Parent terms: is a autosomal recessive disease; is a Charcot-Marie-Tooth Disease Type 2A2
